Disease: white sponge nevus 1
Species: Rattus norvegicus
Database: Rat Genome Database disease ontology annotations
Description: A white sponge nevus that has material basis in heterozygous mutation in the keratin-4 gene (KRT4) on chromosome 12q13.
Identifier: DOID:0081287
Synonyms: KRT4-RELATED DISORDER; WSN1
Parent terms: is a white sponge nevus; is a autosomal dominant disease
Evidence codes: ISO sequence orthology

Genes annotated directly (1):
- Krt4 (keratin 4): ISO from OMIM; ISO from ClinVar PMID:25741868
